UP12
Homo sapiens, Probes & Drugs

Targets (13):
- NPSR1 (neuropeptide S receptor 1): biochemical pActivity 4.7
- SMN1 (survival of motor neuron 1, telomeric): biochemical pActivity 5.15
- CYP2C9 (cytochrome P450 family 2 subfamily C member 9): biochemical pActivity 6.0
- PTPN11 (protein tyrosine phosphatase non-receptor type 11): biochemical pActivity 4.9
- FTL (ferritin light chain): biochemical pActivity 4.5
- KMT2A (lysine methyltransferase 2A): biochemical pActivity 4.5
- RAB9A (RAB9A, member RAS oncogene family): biochemical pActivity 5.35
- CYP3A4 (cytochrome P450 family 3 subfamily A member 4): biochemical pActivity 4.85
- NPC1 (NPC intracellular cholesterol transporter 1): biochemical pActivity 5.5
- CYP2C19 (cytochrome P450 family 2 subfamily C member 19): biochemical pActivity 5.65
- CYP1A2 (cytochrome P450 family 1 subfamily A member 2): biochemical pActivity 5.2
- MEN1 (menin 1): biochemical pActivity 4.5
- SKA: biochemical pActivity 4.95
